Gene list: Human rhinovirus A19 1D
Species: Homo sapiens
Database: Enrichr library Virus-Host PPI P-HIPSTer 2020
Set type: human proteins that interact, or are predicted to interact, with a virus or viral protein
Resource: http://phipster.org/

Genes (34):
UBC, YWHAQ, LILRB1, YWHAH, PFAS, YWHAB, HSPA5, EP300, STAT3, EZR, FN1, ICAM1, CSNK2A1, NPM1, ATM, CDK2, BRCA1, GSK3B, YWHAE, TRIB3, SUMO2, SFN, SRPK2, VARS1, CD8A,
GRB2, BAG3, YWHAG, YWHAZ, SRC, APP, VCAM1, CUL1, STAT1
